Organism: Homo sapiens
Source: DISEASES (Jensen lab), knowledge channel; confidence from 1 to 5

Genes annotated directly (1):
- BEST1 (bestrophin 1): confidence 5, MedlinePlus

Term: autosomal dominant vitreoretinochoroidopathy
A hereditary retinal dystrophy characterized by abnormal chorioretinal hypopigmentation and hyperpigmentation typically lying between the vortex veins and the ora serrata for 360 degrees and other ocular developmental anomalies that has material basis in heterozygous mutation in the BEST1 gene on chromosome 11q12.3.
Identifier: DOID:0111569
Synonyms: ADVIRC; Vitreoretinochoroidopathy; Vitreoretinochoroidopathy, Autosomal Dominant, With Nanophthalmos; Vitreoretinochoroidopathy dominant; vitreoretinochoroidopathy with microcornea, glaucoma, and cataract; VRCP
Parent terms: is a autosomal dominant disease; is a choroid disease; is a hereditary retinal dystrophy
